maintenance of protein location in nucleus
Sus scrofa, Gene Ontology annotations

Any process in which a protein is maintained in the nucleus and prevented from moving elsewhere. These include sequestration within the nucleus, protein stabilization to prevent transport elsewhere and the active retrieval of proteins that escape the nucleus.

Identifier: GO:0051457
Synonyms: maintenance of nuclear protein localization; maintenance of protein location in cell nucleus
Parent terms: is a maintenance of protein localization in organelle; part of protein localization to nucleus
Child terms with annotated genes: negative regulation of protein export from nucleus (3); nuclear matrix anchoring at nuclear membrane (1)
Aspect: biological process
Evidence codes: IEA electronic annotation

Genes annotated directly: involved in, IEA (8):
TAF3, SUPT7L, TAF8, SKP1, TOPORS, LOC102165761, PGR, ARL2BP

Further genes annotated to more specific terms (4):
- BARD1 (BRCA1 associated RING domain 1)
- RANGAP1 (Ran GTPase activating protein 1)
- FAM76B (family with sequence similarity 76 member B)
- SUN1 (Sad1 and UNC84 domain containing 1)
